CDH7 (Homo sapiens): relations recorded in curated interaction databases

CDH7 interacts with CDH15 (HPRD) [PMID 10861224]; CDH6 (HPRD) [PMID 10861224]; CDH9 (HPRD) [PMID 10861224]; CTNNB1 (BioGRID/HPRD) [PMID 10861224]; FGF21 (IntAct/BioGRID) [PMID 21988832]; KERA (HPRD) [PMID 10861224].